Set: Thrombocytopenia
Species: Homo sapiens
Database: Enrichr library DisGeNET
Set type: genes associated with a disease
Resource: https://www.disgenet.org

Genes (340):
CXCR4, FANCG, MTHFD1, C1GALT1, SLC28A1, WFS1, PF4, FCGR2C, MMAA, TBXA2R, VPS33A, SC5D, GFI1B, GBA1, XRCC2, NFE2, CD44, RPS19, CD40LG, GP9, PLG, MYH9, TERT, FANCE, IFNA2,
ADAMTS13, ITGA2B, GP1BB, ABL1, LTBR, DPYD, RASGRP1, CDKN2B, GP1BA, RARA, SLC17A5, SLC20A2, FGFR1, GATA2, DDX53, PAEP, SLC46A1, ACD, LRBA, TPO, TGFB1, IL17A, NHP2, CDKN1C, TBXAS1,
CDSN, DNAJC21, VTN, ERCC6L2, PALB2, SLC19A2, WIPF1, RTEL1, SLX4, CFH, ACTN1, RAG2, ABO, CXCL10, HLCS, FGF4, RAD51, TERC, FLII, FGFR2, ERCC4, GTF2I, IGHG3, SRP54, DGUOK,
GSC, XRCC1, SCARB2, XDH, ACHE, CDC20, FYB1, MXI1, PRB2, SLCO1B3, MGMT, MVK, COL4A5, SBDS, ITGA2, TMEM165, CRP, BCL2, PLEK, FANCM, EFNA5, ITGB2, FCGR2A, LARS2, CXCL12,
GTF2IRD1, TLR2, F3, FLI1, IFNAR1, JAK2, NBN, LAMC2, SLC35A1, IL3, CDA, MMRN1, SLC22A1, FCER1G, CD209, ABCD4, OCRL, CXCL8, HGF, TREX1, RBM8A, SRSF2, RFWD3, UBE2T, BCL10,
SRC, BCHE, ALOX5, NPC1, CD34, UGT1A1, MMAB, HLA-DRB1, CD53, PIGA, ETV6, ACAD9, IVD, RNASEH2C, CCL5, CP, XIAP, RAG1, TRIM21, FANCD2, EPCAM, CSF2, USP18, HLA-A, PLAU,
TNFRSF10A, STX2, FBN1, MTOR, SLFN14, TINF2, CA2, ERCC1, PCCA, FANCC, PEPD, SOCS3, F5, PRF1, POU2F1, F8, ABCG2, ALB, RAD51C, HDAC9, SLC7A7, HPSE, ITPA, PDGFB, VPS45,
UROS, CHRD, TALDO1, KRT20, ASXL1, E2F1, NBEAL2, FHL3, XPR1, B2M, MYL9, TYMS, BLOC1S6, FANCB, BRIP1, MME, FANCF, THPO, DCLRE1C, ATP7A, IFNA13, ABCA1, BTNL2, MASTL, WBS2,
ANKRD26, MS4A1, EPO, STIM1, ITK, FANCL, NR1I2, HLA-DPA1, GAS6, MAD2L2, IRF7, CSF3R, CSF3, NAAA, FAS, IFNA1, NCAM1, TNFSF11, DUOX2, ELN, FLNA, DDRGK1, ZNF85, DUOX1, RNASEH2A,
LYST, SALL4, SARS2, WRAP53, WAS, F2R, RRM1, NHEJ1, PRKACG, APOE, LMBRD1, COX8A, DHFR, HTC2, F7, ABCB1, PSAP, THBD, MMS19, CACNB3, FLOT2, MMACHC, SLC52A2, TNF, JAK1,
IL6, SF3B1, CYCS, STT3B, MBL2, RASGRP2, ZFPM1, FANCA, SELP, MAD2L1, GPT, NOP10, COG4, FCGRT, FOXP3, PARN, MPI, CSN1S1, GNE, MECOM, SAMHD1, APOH, HPS5, VWF, CD36,
IFNL3, ASGR1, EFL1, ATN1, TP53, PON1, HLA-DRB3, PHGDH, BCL2L1, PDGFRB, FGA, ITGB3, GATA1, MPL, ASPG, KDSR, NEU1, IL2RA, PCCB, PRKCQ, BRCA2, PECAM1, MTHFR, PDGFRA, SERPINF2,
S1PR4, WDR1, PWAR1, USB1, ATRX, TET2, AICDA, NRAS, MIR142, OCLN, MMUT, SH2D1A, MUC4, DKC1, FBL, MYH2, BCR, STAT1, SPARC, NIPBL, SMARCAL1, MPIG6B, YWHAE, AP3B1, IL11,
TLR4, FANCI, CRLF2, MYH10, ATP7B, PAFAH1B1, ETS1, TPMT, CTC1, RO60, TCN2, G6PC3, SNX10, RUNX1, GP6
